mRNA destabilization
Canis lupus familiaris, Gene Ontology annotations

Any process that decreases the stability of an mRNA molecule, making it more vulnerable to degradative processes. Messenger RNA is the intermediate molecule between DNA and protein. It includes UTR and coding sequences. It does not contain introns.

Identifier: GO:0061157
Parent terms: is a negative regulation of gene expression; is a regulation of mRNA stability; is a RNA destabilization; is a positive regulation of mRNA catabolic process
Child terms with annotated genes: nuclear-transcribed mRNA catabolic process, deadenylation-dependent decay (26); miRNA-mediated gene silencing by mRNA destabilization (3); 3'-UTR-mediated mRNA destabilization (14); polyadenylation-dependent mRNA catabolic process (1); siRNA-mediated gene silencing by mRNA destabilization (1); piRNA-mediated gene silencing by mRNA destabilization (2); transposable element silencing by mRNA destabilization (2); polyuridylation-dependent mRNA catabolic process (3)
Aspect: biological process
Evidence codes: IBA biological aspect of ancestor; IEA electronic annotation

Genes annotated directly (3):
- A0A8I3PDC8: involved in, IBA; IEA
- ALKBH5 (alkB homolog 5, RNA demethylase): involved in, IBA; IEA
- LOC119865722 (YTH domain-containing family protein 1-like): involved in, IBA; IEA

Genes annotated directly: involved in, IEA (10):
METTL16 RIDA YTHDF2 YTHDF3 TUT7 NANOS3 METTL14 TUT4 NANOS1 NANOS2

Further genes annotated to more specific terms (41):
- ZFP36L2 (ZFP36 ring finger protein like 2)
- DHX36 (DEAH-box helicase 36)
- AGO2 (argonaute RISC catalytic component 2)
- CNOT7 (CCR4-NOT transcription complex subunit 7)
- SAMD4A (sterile alpha motif domain containing 4A)
- ZC3H12D (zinc finger CCCH-type containing 12D)
- CNOT3 (CCR4-NOT transcription complex subunit 3)
- RC3H1 (ring finger and CCCH-type domains 1)
- DCP1A (decapping mRNA 1A)
- LSM1 (LSM1 homolog, mRNA degradation associated)
- CNOT4 (CCR4-NOT transcription complex subunit 4)
- DCPS (decapping enzyme, scavenger)
- PARN (poly(A)-specific ribonuclease)
- PNPT1 (polyribonucleotide nucleotidyltransferase 1)
- DND1 (DND microRNA-mediated repression inhibitor 1)
- DCP2 (decapping mRNA 2)
- PDE12 (phosphodiesterase 12)
- RC3H2 (ring finger and CCCH-type domains 2)
- PNLDC1 (PARN like ribonuclease domain containing exonuclease 1)
- NOCT (nocturnin)
- KHNYN (KH and NYN domain containing)
- PAN3 (poly(A) specific ribonuclease subunit PAN3)
- TRIM71 (tripartite motif containing 71)
- SAMD4B (sterile alpha motif domain containing 4B)
- ZFP36L1 (ZFP36 ring finger protein like 1)
- DIS3L2 (DIS3 like 3'-5' exoribonuclease 2)
- NYNRIN (NYN domain and retroviral integrase containing)
- CNOT1 (CCR4-NOT transcription complex subunit 1)
- TUT1 (terminal uridylyl transferase 1, U6 snRNA-specific)
- ZFP36 (ZFP36 ring finger protein)
- PLEKHN1 (pleckstrin homology domain containing N1)
- PATL1 (PAT1 homolog 1, processing body mRNA decay factor)
- PAN2 (poly(A) specific ribonuclease subunit PAN2)
- CNOT9 (CCR4-NOT transcription complex subunit 9)
- ZC3H12A (zinc finger CCCH-type containing 12A)
- CNOT6 (CCR4-NOT transcription complex subunit 6)
- PATL2 (PAT1 homolog 2)
- CPEB3 (cytoplasmic polyadenylation element binding protein 3)
- UPF1 (UPF1 RNA helicase and ATPase)
- PIWIL2 (piwi like RNA-mediated gene silencing 2)
- DCP1B (decapping mRNA 1B)
